Epsilon cell, pancreas
Homo sapiens, Human Reference Atlas ASCT+B tables

Located in: Islet of Langerhans
Organ: pancreas

Gene markers (4):
Chromogranin A, GHRL, Synaptophysin, UCHL1
